Cercosporamide
Homo sapiens, Probes & Drugs

Targets (14):
- CDK2 (cyclin dependent kinase 2): biochemical pActivity 6.11
- CDK9 (cyclin dependent kinase 9): biochemical pActivity 6.66
- MKNK1 (MAPK interacting serine/threonine kinase 1): cellular pActivity 7.37
- CCNT1 (cyclin T1): biochemical pActivity 6.66
- PRKCG (protein kinase C gamma): biochemical pActivity 5.24
- PKC1: cellular pActivity 7.36
- CCNA2 (cyclin A2): biochemical pActivity 6.11
- MKNK2 (MAPK interacting serine/threonine kinase 2): biochemical pActivity 7.42; cellular pActivity 7.42
- CDK5 (cyclin dependent kinase 5): biochemical pActivity 5.25
- PRKCA (protein kinase C alpha): biochemical pActivity 6.0
- AURKB (aurora kinase B): biochemical pActivity 5.62
- PRKCB (protein kinase C beta): biochemical pActivity 6.49
- PIM1 (Pim-1 proto-oncogene, serine/threonine kinase): biochemical pActivity 5.09
- CDK5R1 (cyclin dependent kinase 5 regulatory subunit 1): biochemical pActivity 5.25
